Disease: Postinfarction
Species: Homo sapiens
Database: DisGeNET, all sources
UMLS: C0857175
Class: Disease or Syndrome

Score below 0.1, mostly text-mined (49):
- CRP (C-reactive protein)
- HMOX1 (heme oxygenase 1)
- HGF (hepatocyte growth factor)
- IL10 (interleukin 10)
- AP2A1 (adaptor related protein complex 2 subunit alpha 1)
- AGER (advanced glycosylation end-product specific receptor)
- AGT (angiotensinogen)
- AHSG (alpha 2-HS glycoprotein)
- AKT1 (AKT serine/threonine kinase 1)
- APOA1 (apolipoprotein A1)
- BDNF (brain derived neurotrophic factor)
- CCK (cholecystokinin)
- CD34 (CD34 molecule)
- ENTPD1 (ectonucleoside triphosphate diphosphohydrolase 1)
- CETP (cholesteryl ester transfer protein)
- CSF2 (colony stimulating factor 2)
- CYBA (cytochrome b-245 alpha chain)
- CYP11A1 (cytochrome P450 family 11 subfamily A member 1)
- DCN (decorin)
- DUSP1 (dual specificity phosphatase 1)
- EPO (erythropoietin)
- GATA4 (GATA binding protein 4)
- HTR2A (5-hydroxytryptamine receptor 2A)
- HTR4 (5-hydroxytryptamine receptor 4)
- MST1 (macrophage stimulating 1)
- MT-CO2 (mitochondrially encoded cytochrome c oxidase II)
- MTHFR (methylenetetrahydrofolate reductase)
- NGF (nerve growth factor)
- NPPB (natriuretic peptide B)
- OSM (oncostatin M)
- SERPINE1 (serpin family E member 1)
- PTGS2 (prostaglandin-endoperoxide synthase 2)
- S100A1 (S100 calcium binding protein A1)
- S100B (S100 calcium binding protein B)
- CCL2 (C-C motif chemokine ligand 2)
- SLC5A2 (solute carrier family 5 member 2)
- STAR (steroidogenic acute regulatory protein)
- STAT3 (signal transducer and activator of transcription 3)
- TFAP2A (transcription factor AP-2 alpha)
- THBS4 (thrombospondin 4)
- VEGFA (vascular endothelial growth factor A)
- TFEB (transcription factor EB)
- CFLAR (CASP8 and FADD like apoptosis regulator)
- GAL3ST1 (galactose-3-O-sulfotransferase 1)
- SLC35A1 (solute carrier family 35 member A1)
- CASZ1 (castor zinc finger 1)
- ISX (intestine specific homeobox)
- CST12P (cystatin 12, pseudogene)
- MTCO2P12 (MT-CO2 pseudogene 12)
